ZNF613 (zinc finger protein 613)
Homo sapiens, ChEA3 tissue library, prostate

Content: genes co-expressed with the factor in samples of this tissue

Co-expressed genes (300):
ZNF649, ZNF577, ZNF615, AC074141.3, ZNF350, BEND4, GRK3, GCC2, ZNF585A, ZNF761, NIPAL2, SMAD4, BICD1, ZNF614, SMAD9, GK5, ZNF737, TPM3P9, C9orf152, SYNJ2BP, ZNF880, ZNF432, ZNF606, PCMTD1, ZNF528,
N4BP2, DPY19L3, TRPM8, DOP1B, ZNF813, ZNF626, UTRN, TUT7, MAML3, ZNF549, TTC3, ZNF841, ABCC4, ZNF552, LONP2, TAB3, ZNF652, MIOS, ZNF226, ZNF320, KLK2, HOMER2, ZNF559-ZNF177, PARD3B, ICA1,
ARFGEF3, NFIB, ATP11B, ZNF708, PPM1K, SLC25A16, SLC6A20, MINDY2, ZDHHC21, ZNF587, NAALADL2, PDLIM5, CHD6, MPDZ, FBXO25, CCDC186, TRGC1, PPP1R9A, REPS2, FAM9C, SENP6, TMEM192, ZKSCAN1, TXLNGY, ZNF529,
ATP8A1, PIAS2, RAB27B, CPEB3, ZNF33B, TXNDC16, DAAM1, DMXL1, ZNF814, SASH1, ZNF765, TMEM178B, FAM13C, ZNF233, ZNF559, LRP2BP, TMPRSS2, DENND4C, ZNF587B, PM20D2, NEDD4L, ZNF875, SLC4A4, RAB3IP, KIF5C,
RFX3, ARHGEF38, GOLGB1, VIPR1, ZNF704, ZNF417, ZNF667, SLX4IP, PPM1H, ZNF431, STON1, ALG13, ZNF418, ZFX, MKLN1, ZNF493, SEC22C, ZNF586, ZFP14, ZNF808, ZNF189, GUCY1A1, BCLAF3, SLC15A2, PGM3,
CPNE4, RP11-1023L17.1, ZNF611, LIFR, SLC17A5, STEAP2, ELK4, RP11-226E21.4, PBOV1, RBM47, SNX25, ZNF506, ZNF462, AFF1, UBN2, SAR1B, LIG3, FAM47E, RP11-213G2.3, TET2, MBD5, PHF21B, ZNF542P, TRIM13, PPM1A,
ZNF321P, HOOK3, PLA2G12A, ZNF44, ZNF43, RP11-124L9.2, ARSD, ZNF91, SMARCA2, BRAF, STX17, CAB39L, ATP2C1, ZNF616, CDYL2, KMT5B, CCDC149, USF3, BLTP1, ARHGAP6, ZNF780B, CA5B, TNRC6B, ZNF254, MAPK10,
SLC25A27, ZNF280D, BMPR1B, CD302, ACSS1, ETFBKMT, MTERF4, FARP1, NEK5, SHPRH, SH3RF1, WDR7, PDE3B, ZNF236, LPP, NHLRC2, CHN2, ACTR3C, CTD-2224J9.8, CBFA2T2, OPHN1, ARHGAP12, LONRF2, SORBS2, NKX3-1,
PDE9A, UTY, SLC60A2, CCDC125, ZNF562, DDX17, RDH11, N4BP2L2, STEAP4, NOTCH2NLA, ARID1B, PCCA, ZNF790, S100G, WDFY3, COBLL1, ZBTB44, CTD-2245F17.3, ANKRD37, BKGD, CASD1, PLEKHM3, PTGR3, EPC1, SLC35E1,
PHC3, ZNF268, ZNF33A, COG3, PARP11, PIKFYVE, FAXC, GPM6B, TC2N, PHKB, DNASE1, VMAC, SYNRG, NKTR, IQGAP2, RIC3, MTMR10, CCNG2, ARHGEF7, NAIP, CPLANE1, ZNF548, CDKL5, GPR155, ZNF37A,
FAM221A, SECISBP2L, POLI, TMEM87B, ENTPD5, COLEC12, FAM174B, RALGAPA2, ZNF776, ADRB1, DMAC2L, UTP14C, BAZ2B, SREK1, ATXN2, CSGALNACT1, SFXN2, PLEKHA5, FGD4, ZNF439, ZC3H6, ARL17B, ZNF329, ZNF264, ZBTB20,
ZNF570, NCOA2, RP11-64K7.1, KMT2C, XBP1, CENPC, PWWP2A, SYT17, ZNF382, ZNF292, RP11-225N10.3, ZNF827, ADGRV1, SLC39A6, SLC2A10, ZNF507, KRABD5, YPEL1, DIP2A, OR7E47P, RBL2, GHR, INO80D, ADI1, UNC5C
